# Adult-Onset Dystonias

Organism: Homo sapiens
Source: Harmonizome dataset DisGeNET Gene-Disease Associations
Set type: disease
Association: gene-disease associations curated from genetic association studies
Measurement: genetic association by data aggregation from genome-wide association and other genetic association studies

Genes (9):
ALDH5A1 BDNF CIZ1 GLRA1 GNAL KMT2B PRKRA THAP1 TOR1A

Link: https://www.disgenet.org/browser/0/1/0/C0752197
